# Ar (androgen receptor)

Organism: Rattus norvegicus
Source: ChIP-Atlas target genes
Method: ChIP-seq peaks within 1 kb of the transcription start site, averaged over public experiments; at most 1,000 genes are listed

Genes ranked by mean peak score (999):
Lca5l, Eif3c, Fam13a, Spice1, Slc10a6, Vezf1, Txnip, Trmo, Bcl6, Eprs1, Rrp1, Pmm1, Eid1, Rprml, Ranbp2, Plekhf2, Pip4p1, Rimoc1, Tmem185b, Cblb, Csgalnact2, Coxfa4, LOC257642, Ube2q1, Zfat,
Tpt1, Mettl25, Ccdc59, Cacng2, Mtdh, Snu13, Slc35e2b, Lamtor1, Pex11a, Kctd9, Cdca2, Rab5b, Mon1b, Crot, Rnf7, Cltc, Mfsd1, Ubap2, Uspl1, Yeats4, Tnrc6a, Zbtb21, Dcph1, Vamp3, Ptdss1,
Nup42, Mterf3, Kptn, Hps5, Gtf2h1, Esyt2, Calm3, Prkdc, Pgap3, Mcm4, Kdm4b, Pyroxd1, Pex7, Baz1b, Hsp90b1, Dcaf11, Spred1, Slc25a4, Ric8b, Rap2a, Kdm5a, Csnk1d, Lyrm1, Dcun1d3, Nubp1,
Npas4, Osbpl9, Tmem250, Pygo2, Spring1, Rnft2, Spg11, Hnrnpa3, Crebl2, Zc3h6, Cdc37l1, H2az2, Ifrd1, Dynlt2, Lamp1, Tmem17, Nelfa, Ddx50, Gabpb1, Adam17, Nolc1, Wtap, Fam53a, Napa, Larp7,
Klf2, Rpl27, Rbbp4, Mios, Unc50, Coa5, Kmt5b, Foxj3, Dnaaf2, Per2, Mvk, Coq7, Ndufv1, Map4, Derl1, Mtmr10, Hdac4, Ska2, Prr11, Mpp1, Tatdn2, Ccdc89, Bloc1s1, Ppp1r3c, Tpgs2,
Thg1l, Immt, Zranb2, Gpr155, Ndrg2, Marchf6, Hexim2, Cd164, Etnk1, Vps26c, Tdrd3, Dixdc1, Letmd1, Ugp2, Rab5if, Asmtl, Akap17a, Eloa2l, Iba57, Calm2, Mpzl1, Chtop, Ndc1, Mrgbp, Mapre1,
Zbtb40, Flcn, Polr3k, Camta1, Rn18s, Ephb3, Septin7, Rpp14, Prkcsh, Pole4, Eif2ak3, Odad3, Calu, Srsf3, Sod2, Rpl9, Lias, Tssk6, Ensa, Cycs, Atg4c, Swsap1, Cdk11b, Ints6, Ppib,
Pdia3, Myl12a, Erc1, Catsper2, Nuf2, Ppp4r3a, Otud6b, Gtf3c2, Ppig, Hist2h2aa3, Fra10ac1, Washc2c, Dus3l, Dkc1, Adnp, Ssna1, Rpn2, Anapc2, Prmt5, Exosc7, Abhd16a, Nudt9, Ahcyl1, Zdhhc1, Svil,
Cisd2, Cggbp1, Ndufb2, Faf1, Zfp414, Suco, Tgfbrap1, Tslig2, Snx5, Ppat, Pgap2, Paics, Nup98, Mgme1, Atp9b, Ythdf3, Ascc3, Stk25, Tmem39a, Zfp397, Trappc2b, Arf6, Phf20, Mtrfr, Mphosph9,
Lsm4, Bzw1, Bloc1s6, Tiparp, Rheb, Notch2, Invs, Erp44, Ddx20, Rras, Cdk13, Tcp1, Tada3, Mrpl18, Khsrp, Ctdp1, Atp5f1a, Atl3, Arpc4, Siva1, Tle4, Wars2, Scarb2, Nus1, Wdr53,
Osbp, Ep400, Egln2, Cops5, Rfx3, Per1, Ogdh, Gins3, Rnps1, Rcbtb1, Osgep, Arf4, Apex1, C5h1orf174, Osbpl8, Appl2, Rnmt, Ppp2r3b, Mims1, Prkab2, Eif4b, Usp5, Cdca3, Atp6v0c, Lysmd3,
Cops7a, Calm1, Ssr3, Smc3, C4h2orf42, Ate1, Uqcrfs1, Sel1l, Secisbp2, Ptpn2, Coq9, Ciapin1, Pnrc1, Khdrbs1, Rnh1, Trip13, Slf2, Rcn2, Casp8ap2, Brd9, Slc25a32, Hexa, Dctn4, Dcaf13, Eef1a1,
Chrac1, Wdr5b, Pcdhgc3, Uba5, Nudcd1, Eny2, Arih1, Acad11, Xpot, Fasn, Bbs2, Wdr4, Rabggta, Mmaa, Glg1, Usp20, C3h9orf78, Psmb2, Higd1a, Fggy, Fbxo33, Dym, Wdr41, Pskh1, Cdip1,
Sp1, Pnpla7, Mrpl41, Sec11a, Parp2, Atf7ip, Alg14, Trim41, Zfp511, Ascc1, Taf9, Ssu72, Rad17, Pim3, Med16, Desi2, Atad2, Ak6, Abcf2, Fdps, Phf7, Ccnt1, Bap1, Tom1, Stxbp3,
Rab6a, Hes1, Fam117b, Amotl2, Wrnip1, Guf1, Gar1, Exosc5, Bckdha, Appbp2, Sugt1, Phf3, Mxd4, LOC100360244, Nbn, Eif4enif1, Brox, Arl8b, Aida, Stt3b, Sfxn5, Rita1, Ppp6c, Etv6, Ddx54,
Cxxc1, Ankrd11, Usp36, Sfr1, Hemk2, Dmxl1, Ube2d3, Puf60, Pdik1l, Mmachc, Ccdc163, Zfp638, Trmt1l, Swt1, Nmt1, Arnt, Tinf2, Uqcc4, Zfyve21, Vps37a, Usp53, Cnot7, Slc35b1, Klf9, Usp28,
Sh3bp5l, Mob4, Mcur1, Cep63, Anapc15, Anapc13, Wasl, Rab1a, Pja2, Limk1, Edem3, Msra, Pdcd2, Mettl23, Kat7, Jmjd6, H4c1, Pierce2, Ccpg1, Arl4a, Zmym6, Rspry1, Psme3ip1, Pc, Mboat2,
Gadd45a, Fech, Snrnp70, Cipc, Wee1, Pik3r3, Calr, Atp6v0a1, Ywhab, Ap5s1, Phrf1, Nampt, Ddx24, Colgalt1, Caap1, Ubc, Setmar, Psmb5, Plgrkt, Etv5, Hagh, Fahd1, Cul5, Cfap298, Brcc3,
Slc39a13, Prmt3, Pelp1, Smad2, Slbp, Edem1, Nabp1, Pnpla8, Lcmt2, Klhl28, Ets2, Chd6, Sirt6, Pabpc1, Lta4h, H2az1, G3bp1, Fars2, Ankrd29, Sf3a1, Ptpdc1, Ppm1l, Luc7l2, Fus, Smarcad1,
Pip4k2b, Mxd1, Herpud1, Cenpn, Smu1, Mrpl17, Tsga10, Hnrnpc, Ctr9, LOC498592, Zfp653, Usp47, Dnajb1, Hsd17b12, Ddx39a, Dars2, Cenpl, Trrap, Sf1, Prpsap1, Ppm1a, Ap5z1, Usp48, Ube2i, Sfpq,
Rnf126, Rack1, Pnp, Nutf2, Leng8, Kdm8, Ciart, Amdhd2, Ttc39d, Tardbp, Srsf7, Rnpc3, Ppm1k, Nfx1, Nip7, Cog8, Setd5, Rbm27, Pcm1, Nptn, Fam168a, Sde2, Mob3a, Abhd11, Zfp706,
Tbc1d8, Raf1, Lrpprc, Lnpep, Hmgb2, Ddx39b, Rpl21, Coa7, Zfp637, Tm9sf1, Rrm1, Ddost, Utp3, Sil1, Eif1, Cops3, Ppp2r2a, Fubp3, Rps8, Rps6ka5, Tigd5, Prr3, Mtf2, Gnl1, Fbxo30,
Exoc5, Ap5m1, Aasdhppt, P4ha1, Eno1, Cfap20, Tprg1l, Nrbp1, Yy1, Ubfd1, Rab33b, Mtres1, Hnrnpd, Ears2, Atp6v0d1, Pus10, Pex13, Dnajc16, Snx17, Rmp64, Ncoa5, Narf, Eif2b4, Dpysl2, Dhx35,
Klhl24, Hspa8, Zfand3, Rpl3, Ide, Hnrnpa1, Ddx5, Copg2, Cep95, Ppil4, Nck1, Copg1, Armc5, Thap4, Mrps30, Lancl2, Efcab14, Ctcf, Cnot1, Bnip2, Slc30a5, Ost4, Herc2, Gid8, Vrk3,
Gtf2a1, Acat2, Trpm7, Snd1, Serf2, Rsph3, Lmtk2, Cox20, Commd4, Clns1a, Aktip, Prpf40a, Nat10, Arl6ip6, Ubn1, Polr3g, Nup54, Mblac2, Map3k13, Lmbr1l, Gorasp2, Glyr1, Psma6, Commd10, Clcn7,
Tmed2, Thap1, Ppp1r21, Nap1l4, Exd2, Supv3l1, Rpl22, Rbm6, Pum1, Hmgcs1, Bcap29, Znhit1, Plod3, Mpc1, Kdelr2, Eif5, Rab22a, Plcl1, C8h11orf71, Rbm7, Nup62, Arhgef12, Agl, Zfp438, Tra2b,
Hspe1, Hspd1, Tpk1, Snrpe, Sec61a2, Rnf141, Atf5, Vdac2, Plpp3, Cep78, Cdc42, Ankrd10, Snapin, Sdf4, Pdp1, Mynn, Mllt1, Klf15, Cluh, Cep20, B3galt6, Wwc2, Tsnax, Rwdd1, Frs2,
Dnajb6, Crem, Ccni, Cbx3, Sf3b2, Rnf2, Pwwp2a, Pex11b, Klf6, Hint2, Cenpq, Myo9b, Hif1a, Haus8, Fkbp3, Trmt10a, Tomm40, Stx4, Psmd8, Pank3, Imp4, Cyp51, Chmp3, Vma22, Ubxn4,
Strn, St8sia4, Riok1, Polr3b, Cherp, Carm1, Cage1, Ywhag, Srp19, Smad3, Scnn1a, Naa50, Itfg2, G3bp2, Atp6v1a, Vps33a, Prkar1a, Pkn2, Zfp668, Tbcb, Polr2i, Hnrnpu, Creld2, Ccnh, Alg12,
Ube2b, Pdss2, Ncdn, Mak16, Kiaa0319l, Imp3, Hist1h2bq, Gtf2e2, Dcaf10, Tbx3, Slc35f5, Sbno1, Ran, Rab11b, Myh10, Zfp384, Vrk1, Usp1, Snapc2, Rce1, Rbm14, Gfpt1, Cpsf2, Azin1, Oxnad1,
Mrpl15, Gopc, Dph3, Dbnl, Cdkn2aip, Cbfb, Bax, Arfip1, Uso1, Setd3, Gtf3c4, Gsto2, Glrx5, Dhrsx, Ddx31, Ccnk, Bag6, Zfpl1, Msantd4, Cox18, Cdca5, Ccnl2, Abcb8, Usp22, Tmem42,
Sclt1, Rpl34, Fsaf1, C2h4orf33, Hdhd3, Gpd1l, Gnpat, Fitm2, Dnajc13, Atp5mc1, Amz2, Uap1, Fam204a, Styxl1, Prpf39, Mdh2, Golph3, Dennd6b, Trmt2a, Tpgs1, Ranbp1, Nrf1, Hint3, Gmfb, Ccdc91,
Atp6v1c1, Tmem175, Gak, Esrra, Arsl, Ube2g1, Srd5a3, Septin2, Mrpl27, Klf11, Hdlbp, Timmdc1, Rps15, Parp1, Nsa2, Golim4, Gfm2, Tbck, Polr1h, Peak1, Nek9, Lrriq3, Hmg20a, Gtpbp4, Fpgt,
Fam227b, Cyb5d2, Ciao3, Ankrd37, Aimp1, Vps26a, Vars1, Rft1, Kifc1, Ing4, Eed, Cse1l, Cep85, Top1, Prpf4b, Dnajb9, Ddx42, Col16a1, Ccdc47, Birc6, Uvssa, Tspyl2, Tsc22d1, Smg9, Prdm2,
Mtch1, Map2k7, Lactb2, Czib, B3galnt2, Vti1b, Rtkn, Oxsr1, Kpna3, Eef1g, Wdr6, Spns1, Slc25a3, C8h15orf61, Otub1, Mtr, Hspa13, Fbxo5, Cyld, Zfp367, Mtch2, Mettl26, Eif2b2, Chmp7, Uchl5,
Setd2, Ro60, Rfk, Nudt16, Mcm7, Inpp5k, Cetn3, Ap4m1, Tial1, Sgk1, Rab18, Psmd12, H3f3b, Gins4, Xbp1, Sft2d3, Rdm1, Psmc4, Pdhb, Arih2, Angel1, Srsf6, Pdap1, Nr1d2, Mat2a,
Msantd5, Laptm4a, Eloc, Eif3d, Ddx59, Bud31, Bambi, Asb7, Srpra, Msh3, Fmc1, Dhfr, Upf3a, Tmem183a, Srsf1, Psmg2, Pla2g6, Mip, Gbe1, Dhx30, Cep76, Trdmt1, Tmtc4, Sf3a2, Plekhj1,
Nfyb, Max, Gemin4, Dstn, Dbil5, Cul2, Ppp4c, Plpp1, Parp6, Afg3l1, Tmem38a, Smim7, Opn3, Nucleolin, Dnmt1, Arhgap35, Adam10, Snrpg, Maz, Hsf1, Bop1, As3mt, Ubxn1, Eif2s1, Cdca4,
Atp6v1d, Shoc2, Sesn1, Rbm18, Mrrf, Erap1, Cep57l1, Phax, Mtrr, Maff, Kbtbd7, Fastkd3, Dguok, Csnk1g2, Ccdc126, Snx15, Serinc3, Rdh14, Prepl, Ift88, Camkmt, Atp5mc3, Zfp691, Vdac3, Vdac1,
Son, Nfat5, C13h1orf74, Hnrnpr, Gart, Eif1b, Cks2, Atg101, Xpnpep3, Wdr37, Vapa, St13, Rbl2, Pigc, Morf4l1, Idi1, Hdac2, Fbxw2, Ublcp1, Tomm20, Rad50, Pdcl3, Cog7, Upf2
